Hr39 (Hormone receptor-like in 39)
Drosophila melanogaster, TransmiR v3, ChIP-seq

Level 1: binding at a predicted promoter (8):
- dme-mir-10404
- dme-mir-13a
- dme-mir-13b-1
- dme-mir-2a-1
- dme-mir-2a-2
- dme-mir-2b-2
- dme-mir-2c
- dme-mir-7
